Organism: Homo sapiens
Source: Enrichr library DisGeNET
Set type: genes associated with a disease
Resource: https://www.disgenet.org

Genes (64):
HGF GRP CARS1 NFKB1 SELL CXCL13 CARD8 CFH SELE RIPK3 ARC IL19 BPI SPP1 HMGB1 CHI3L1 PIK3CB SH2B2 MIF ALB EDN1 TNFAIP3 MEFV ADM HMOX1
C5AR2 TNF DNAJC4 NOD2 IRAK4 PIK3CD MIR4772 SERPINA1 KLK3 IL6 TLX1NB SERPINE1 IL10 TLR2 NFE2L2 C5AR1 GDE1 OTC TLR9 HP MBL2 IL1B MASP2 CLEC5A CD28
IL33 PIK3CA MT-CO1 CASP1 GABPA PIK3CG MIR15A CD14 CXCL8 TLR4 EDIL3 EDA SIRT2 LTA

Gene list: Systemic Inflammatory Response Syndrome
